Phenotype: Calf muscle pseudohypertrophy
Species: Homo sapiens
Database: Human Phenotype Ontology gene annotations
Description: Enlargement of the muscles of the calf due to their replacement by connective tissue or fat.
Identifier: HP:0003707
Synonyms: Pseudohypertrophy of the calves
Parent terms: is a Abnormal calf musculature morphology

Genes with this phenotype in their diseases (21):
- ANO5 (anoctamin 5): Distal anoctaminopathy (ORPHA:399096, occasional)
- ARHGAP19 (Rho GTPase activating protein 19): Charcot-Marie-Tooth disease type 2KK (OMIM:621466, 1/1)
- CAV3 (caveolin 3): Distal myopathy, Tateyama type (ORPHA:488650, frequent)
- CRPPA (CDP-L-ribitol pyrophosphorylase A): ISPD-related limb-girdle muscular dystrophy R20 (ORPHA:352479, frequent)
- DAG1 (dystroglycan 1): Alpha-dystroglycan-related limb-girdle muscular dystrophy R16 (ORPHA:280333, occasional)
- DMD (dystrophin): Becker muscular dystrophy (OMIM:300376); Duchenne muscular dystrophy (OMIM:310200)
- FKRP (fukutin related protein): Congenital muscular dystrophy with cerebellar involvement (ORPHA:370959, frequent)
- GMPPB (GDP-mannose pyrophosphorylase B): Congenital muscular dystrophy with cerebellar involvement (ORPHA:370959, frequent)
- LMNA (lamin A/C): Emery-Dreifuss muscular dystrophy 2, autosomal dominant (OMIM:181350, 3/41)
- MYH7 (myosin heavy chain 7): myopathy, myosin storage, autosomal dominant (OMIM:608358, 2/4)
- NEB (nebulin): nemaline myopathy 2 (OMIM:256030, 3/7)
- POMGNT1 (protein O-linked mannose N-acetylglucosaminyltransferase 1 (beta 1,2-)): Congenital muscular dystrophy with cerebellar involvement (ORPHA:370959, frequent)
- POMK (protein O-mannose kinase): Congenital muscular dystrophy with cerebellar involvement (ORPHA:370959, frequent)
- POMT1 (protein O-mannosyltransferase 1): Congenital muscular dystrophy with cerebellar involvement (ORPHA:370959, frequent)
- POMT2 (protein O-mannosyltransferase 2): Congenital muscular dystrophy with cerebellar involvement (ORPHA:370959, frequent)
- PPARG (peroxisome proliferator activated receptor gamma): PPARG-related familial partial lipodystrophy (ORPHA:79083, occasional)
- SGCA (sarcoglycan alpha): Alpha-sarcoglycan-related limb-girdle muscular dystrophy R3 (ORPHA:62, frequent)
- SGCB (sarcoglycan beta): autosomal recessive limb-girdle muscular dystrophy type 2E (OMIM:604286, 2/7)
- SGCG (sarcoglycan gamma): Gamma-sarcoglycan-related limb-girdle muscular dystrophy R5 (ORPHA:353, frequent); autosomal recessive limb-girdle muscular dystrophy type 2C (OMIM:253700, 2/20)
- SNUPN (snurportin 1): muscular dystrophy, limb-girdle, autosomal recessive 29 (OMIM:620793, 6/17)
- TRIM32 (tripartite motif containing 32): autosomal recessive limb-girdle muscular dystrophy type 2H (OMIM:254110)
